TRIM45
Homo sapiens, Harmonizome dataset Pathway Commons Protein-Protein Interactions

tripartite motif containing 45. This gene encodes a member of the tripartite motif family. The encoded protein may function as a transcriptional repressor of the mitogen-activated protein kinase pathway. Alternatively spliced transcript variants have been described.[provided by RefSeq, Mar 2009] (NCBI Entrez Gene Database, 80263)

Link: http://www.ncbi.nlm.nih.gov/gene/80263
Set type: interacting protein
Association: protein-protein associations from low-throughput or high-throughput protein-protein interaction data
Measurement: association by data aggregation

Genes (452):
AAK1, AAMP, ACAT1, ACTA2, ACTB, ACTBL2, AGL, AGO1, AGO2, AHSA1, ALB, ALDH3A2, ALYREF, ANK2, ANKFY1, ARG1, ATG16L1, ATG3, ATG4B, ATG7, ATP5F1A, ATP5F1B, ATP6V1G2, AZGP1, BCL2L2-PABPN1,
C18orf32, C1QBP, CAD, CALR, CANX, CAPZB, CARM1, CCT2, CCT3, CCT6A, CCT7, CDC5L, CDSN, CHTOP, CKAP4, CKB, CLTC, CLTCL1, CPSF6, CSTA, CTPS1, CTSA, CUL3, DAP3, DAZAP1,
DDX1, DDX17, DDX21, DDX24, DDX3X, DDX5, DGAT2L7P, DHX15, DHX30, DHX36, DHX9, DLST, DNAJA1, DNAJC10, DOK1, DOK7, DPF2, DSG1, DSG4, DSP, DUT, DYNC1LI1, EBNA1BP2, EEF1A1, EEF1A2,
EEF1B2, EEF1G, EEF2, EFTUD2, EIF2AK2, EIF4A1, ELAVL1, ENO1, ENO2, EPRS1, EWSR1, EXOSC3, FAU, FLG2, FTO, FTSJ3, FUS, G3BP1, G3BP2, GABARAP, GABARAPL2, GAPDH, GARS1, GFAP, GM2A,
GPC6, GPI, GRWD1, GSTP1, GTF3C3, GTPBP4, GUCY2F, H1-10, H1-2, H2AC4, H2BC13, H2BC21, H4C6, HACD3, HADHA, HADHB, HNF4A, HNRNPA0, HNRNPA1, HNRNPA2B1, HNRNPA3, HNRNPAB, HNRNPC, HNRNPD, HNRNPDL,
HNRNPF, HNRNPH1, HNRNPH2, HNRNPH3, HNRNPK, HNRNPL, HNRNPM, HNRNPR, HNRNPU, HNRNPUL1, HSD17B10, HSP90AA1, HSP90AA2P, HSP90AB1, HSP90B1, HSPA1B, HSPA1L, HSPA4, HSPA4L, HSPA5, HSPA6, HSPA7, HSPA8, HSPA9, HSPB1,
HSPD1, HSPE1, HSPH1, HYOU1, IGF2BP1, IGF2BP3, ILF2, ILF3, IMPDH2, IPO5, IRGQ, JUP, KARS1, KEAP1, KHSRP, KRT1, KRT10, KRT13, KRT14, KRT16, KRT2, KRT24, KRT3, KRT31, KRT33B,
KRT35, KRT5, KRT6A, KRT6B, KRT6C, KRT71, KRT75, KRT76, KRT77, KRT78, KRT80, KRT82, KRT85, KRT9, KYAT3, LANCL1, LARP1, LGALS3BP, LIN7A, LRRC15, LUC7L2, LYAR, MAP1B, MARS1, MATR3,
MCCC2, MDH2, MIF, MOV10, MPP2, MTPN, MYBBP1A, NAP1L1, NAP1L4, NBR1, NCBP1, NEDD4, NEK9, NFKB1, NIPSNAP1, NIPSNAP2, NOC3L, NOM1, NOP2, NPM1, NUCLEOLIN, NUDT1, NUDT21, NUP210, NUP88,
P4HB, PABPC1, PABPC4, PABPN1, PACS1, PAICS, PAIP2, PCMT1, PDCD6, PDIA3, PDIA6, PDXK, PEBP1, PFN1, PFN2, PHB1, PHB2, PHGDH, PKM, PKP1, PLOD1, PLOD3, PLRG1, POLR2E, PPIA,
PPP1CC, PPP2R1A, PPP3CB, PRDX1, PRDX2, PRDX3, PRDX4, PRDX6, PRKCI, PRKDC, PRMT1, PRPF19, PRPF38B, PRPF6, PRPH, PSPC1, PTBP1, PUF60, PURA, PWP1, PYGL, RAB11FIP5, RACK1, RAE1, RANBP2,
RANBP6, RBBP4, RBM28, RBM34, RBM39, RBM4B, RBMXL2, RCBTB1, RCN2, RFC1, RFC2, RFC4, RO60, RPL10, RPL10A, RPL10L, RPL11, RPL12, RPL13, RPL13A, RPL14, RPL15, RPL18, RPL19, RPL21,
RPL22, RPL23, RPL23A, RPL24, RPL27, RPL28, RPL3, RPL30, RPL31, RPL34, RPL35A, RPL36, RPL4, RPL5, RPL6, RPL7, RPL7A, RPL8, RPLP0, RPLP1, RPLP2, RPS10, RPS11, RPS13, RPS15A,
RPS16, RPS17, RPS18, RPS19, RPS2, RPS20, RPS23, RPS24, RPS25, RPS3, RPS4X, RPS5, RPS6, RPS7, RPS8, RPS9, RPTN, RRP1, RSL1D1, RTCB, RTRAF, S100A9, SDHA, SEC23A, SEC23B,
SEC24C, SERBP1, SERPINB3, SERPINH1, SF3B4, SFPQ, SLC25A3, SLC25A5, SMARCA4, SMARCB1, SMARCC1, SMARCC2, SMC1A, SNRNP200, SNRNP27, SNRNP70, SNRPA, SNRPB, SNRPC, SNRPD1, SNRPD2, SNRPD3, SNRPE, SNRPF, SNRPG,
SPTAN1, SPTBN1, SQSTM1, SRSF1, SRSF10, SRSF11, SRSF2, SRSF3, SRSF4, SRSF5, SRSF7, SSB, SSBP1, SSR4, STBD1, STIP1, STRAP, STRBP, SYNCRIP, TAF15, TARDBP, TBC1D2B, TCP1, TFG, TGM1,
TGM3, THOC6, TIA1, TIAL1, TMC1, TMEM160, TNRC6B, TOP1, TRA2A, TRAP1, TRIM21, TRIM28, TSLIG3A, TSR2, TTBK2, TUBA1C, TUBA4A, TUBB, TUBB1, TUBB4B, TUFM, TUT4, TXN, U2AF1, U2AF2,
UBA5, UBA52, UBC, UBE2B, UBE2D1, UBE2D2, UBE2D3, UBE2D4, UBE2E1, UBE2E2, UBE2E3, UNC80, VIM, VSIG8, WBP2, WDR5, WDR62, WDR77, XRCC5, XRCC6, XRN2, YAE1, YBX1, YBX3, YWHAE,
YWHAZ, ZNF638
